# regulation of granulocyte chemotaxis

Organism: Homo sapiens
Source: Harmonizome dataset GO Biological Process Annotations 2023
Set type: biological process
Association: gene-biological process associations from curated gene annotations
Measurement: association by literature curation

Any process that modulates the rate, frequency or extent of granulocyte chemotaxis. Granulocyte chemotaxis is the movement of a granulocyte in response to an external stimulus. (Gene Ontology, GO_0071622)

Genes (20):
AKIRIN1, BST1, CAMK1D, CCL5, CMKLR1, CSF1, CSF1R, CXCL17, IL34, JAM3, MAPK1, MAPK3, MDK, MPP1, MSTN, PTK2, RARRES2, S100A14, S100A7, THBS1

Link: http://amigo.geneontology.org/amigo/term/GO_0071622
